Organism: Homo sapiens
Source: DSigDB
Evidence: Therapeutic Target Database

Inhibitor (4):
- GABRB2 (gamma-aminobutyric acid type A receptor subunit beta2)
- GABRG2 (gamma-aminobutyric acid type A receptor subunit gamma2)
- GLRA1 (glycine receptor alpha 1)
- GLRB (glycine receptor beta)

Compound: CHEMBL214305
